# H4K20me1 IMR90

Organism: Homo sapiens
Source: Enrichr library Epigenomics Roadmap HM ChIP-seq
Set type: genes marked by a histone modification in a cell type, from ChIP-seq
Resource: http://www.roadmapepigenomics.org/

Genes (275):
ESPN, RAB3B, RGS19, MIR329-1, MIR24-2, CPD, MIR22, RUVBL2, LHX1, CA5B, ACTG1, ZNF609, DHFR, KCNJ14, SH3BGRL3, TIMM8B, HOXA13, MIR758, CCL17, GPR146, NIN, MIR23A, RBPMS, RB1CC1, WDR3,
TOP2B, NLRC4, UBA1, SBNO1, DHX32, SNORA64, ENY2, MIR365B, OPN1SW, GON4L, MIR27A, CLDN9, LRIG1, POLDIP3, PLXNA1, BCCIP, MIR19B1, MIR377, TSC22D2, TUFM, NPAS4, MIR7-3, PWP2, RECQL4, WDR27,
RNPS1, PLEKHG2, ELMO3, NUP210L, PIK3C2A, SMG5, TMSB10, DCUN1D2, CNOT7, ECI1, BAG4, MIR181A1, INA, MIR329-2, ATPAF2, TET3, ISCA1, PBRM1, TMEM223, MMP24, COL4A2, BRAP, PTPRH, LSM1, HNRNPA1L2,
AMMECR1, TLCD2, TATDN1, TOP3A, DBN1, RPS27A, SNORD32A, MIR18A, CTRL, ARPC1B, MIR1197, CFL2, PPP4C, UBC, ATP6V1B1, SIPA1L1, PFDN2, CDC6, SF3A2, BYSL, SZT2, CNTF, TNRC18, KRTCAP3, ZBED6,
ACSL3, ZNFX1, PSMA2, ELP2, TUBB6, MAP3K11, PLA2G4B, JUN, ISYNA1, UTP18, MIR1306, MSH3, NDUFB9, TUBGCP5, LRRC14, UQCRHL, COL4A1, HS3ST2, MEX3B, YY1AP1, MIR487B, STX5, VPS37A, GPR75, CBX5,
B3GALT4, JMJD1C, ASB3, DOCK3, ZBTB11, CUL4A, DHFR2, NAP1L1, RRAGA, NAB1, ITGB1BP1, GDAP2, JMJD7-PLA2G4B, PITPNB, CCDC85B, SIM1, MIR499A, PABPC1L, ACSL6, MIR17, TUBB4B, RPS25, SNORA62, MIR323A, IGSF6,
CHAD, NIPBL, PFAS, MIR381, HNRNPA1L3, MIR19A, FBXL14, HNRNPA1, KRT10, TUBB3, ETF1, PIWIL2, MIR1231, MIR185, TANC2, MUS81, APBA2, UBTD1, PPDPF, CMTM1, OPRL1, MIR3618, NPPC, SDHD, CTC1,
ELF1, PIAS1, GNL3, FCRLA, CEBPZ, NIT1, HEATR6, MIR31, HMGN2, ACAD10, CAPN7, SNORD61, SNORD33, DIAPH1, SLIRP, ZBTB26, TAL1, PLEKHJ1, VEZF1, MIR92A1, KSR1, SPOCK2, GLIS1, NXPH4, PURA,
SPEF1, RBM10, GPR75-ASB3, SLC9D1, TMEM200A, MIR20A, MIR16-2, GPX4, TRAPPC4, HOTTIP, PACS2, CHML, RPL19, ACTA2, PRDM1, ATG2B, FBRS, JMJD7, ADAMTS13, INPP5E, SPPL2B, HOXA6, ANKRD12, DPM1, HNRNPUL2,
SMAGP, BGLAP, CLEC9A, SH2D7, LRRC41, TRAF2, NUDCD1, HMGN3, GPR21, SOX15, TICAM2, ARID4B, GZMM, BET1L, ID1, TRHDE, PAX2, SP9, FAS, FBXO10, ASMT, MIR496, PRICKLE2, COXFA4, KTN1,
SNRPA1, FBXO3, WDR77, KDM6B, MED20, ADRM1, ADIPOR1, SNORD34, ATP13A3, PRKAR2A, MIRLET7A1, LSM7, SLC39A6, ORMDL3, SMCR8, CSPG5, NDUFB11, ARHGAP32, RPS15A, POFUT4, ZBTB39, UQCRH, PPM1G, ATF4, SMC5
